Organism: Homo sapiens
Source: Rat Genome Database disease ontology annotations
Evidence codes: IAGP association of genotype and phenotype

Genes annotated directly (1):
- OGDHL (oxoglutarate dehydrogenase L): IAGP from ClinVar; IAGP from ClinVar PMID:25741868

Disease: Yoon-Bellen neurodevelopmental syndrome
A syndrome characterized by onset in the first decade of highly variable neurodevelopmental phenotypes including global developmental delay, intellectual disability, seizures, hearing and visual problems, and ataxia that has material basis in homozygous or compound heterozygous mutation in the OGDHL gene on chromosome 10q11.23.
Identifier: DOID:0070468
Synonyms: YOBELN
Parent terms: is a autosomal recessive disease; is a intellectual disability; is a syndrome; is a Developmental Disease
